cyclooxygenase mediated pathway of arachidonic acid metabolism
Rattus norvegicus, Rat Genome Database Pathway Ontology annotations

The cyclooxygenase pathway is one of the three major routes of arachidonic acid oxygenation.

Identifier: PW:0000461
Parent terms: is a arachidonic acid metabolic pathway
Child terms with annotated genes: prostaglandin metabolic pathway (10)
Evidence codes: ISO sequence orthology

Genes annotated directly (6):
- Anxa1 (annexin A1): ISO PMID:18761105
- Mknk1 (MAPK interacting serine/threonine kinase 1): ISO PMID:18761105
- Pla2g4a (phospholipase A2 group 4A): ISO PMID:18761105; ISO PMID:22679221
- Ptgs1 (prostaglandin-endoperoxide synthase 1): ISO PMID:22679221; ISO PMID:23063076
- Vim (vimentin): ISO PMID:18761105
- Ptgs2 (prostaglandin-endoperoxide synthase 2): ISO PMID:22679221; ISO PMID:23063076

Further genes annotated to more specific terms (10):
Cbr1 Akr1b1 Ptgds Ptges3 Ptges Hpgds Prxl2b Ptges2 Akr1c3 Akr1a1
